butyryl-CoA catabolic process
Macaca mulatta, Gene Ontology annotations

The chemical reactions a resulting in the resulting in the breakdown of butyryl-CoA.

Identifier: GO:0044580
Synonyms: butyryl-CoA catabolism
Parent terms: is a fatty-acyl-CoA catabolic process
Aspect: biological process
Evidence codes: IEA electronic annotation

Genes annotated directly (1):
- NUDT7 (nudix hydrolase 7): involved in, IEA
